# procollagen-proline 4-dioxygenase activity

Organism: Drosophila melanogaster
Source: Gene Ontology annotations
Aspect: molecular function
Evidence codes: IBA biological aspect of ancestor; IEA electronic annotation; IKR key residues

Catalysis of the reaction: procollagen L-proline + 2-oxoglutarate + O2 = procollagen trans-4-hydroxy-L-proline + succinate + CO2.

Genes annotated directly: enables, IEA; IBA (20):
CG31013, PH4alphaNE2, PH4alphaNE3, PH4alphaSG2, PH4alphaEFB, PH4alphaMP, PH4alphaSG1, CG9698, CG31016, CG15864, CG15539, CG18233, CG18234, CG32201, CG34345, PH4alphaNE1, CG18749, CG31524, CG32199, PH4alphaPV

Genes annotated directly: enables, IBA (5):
CG11828, CG18231, CG31021, CG31371, CG4174

Shown not to apply (1):
- CG34041 (uncharacterized protein): enables, IKR PMID:40946811

Identifier: GO:0004656
Synonyms: procollagen-proline,2-oxoglutarate-4-dioxygenase activity
Parent terms: is a procollagen-proline dioxygenase activity; is a peptidyl-proline 4-dioxygenase activity
